GO term: acrosome reaction
Species: Mus musculus
Database: Gene Ontology annotations
Description: The discharge, by sperm, of a single, anterior secretory granule following the sperm's attachment to the zona pellucida of the oocyte. The process begins with the fusion of the outer acrosomal membrane with the sperm plasma membrane and ends with the exocytosis of the acrosomal contents into the zona pellucida.
Identifier: GO:0007340
Parent terms: is a reproductive process; part of single fertilization
Child terms with annotated genes: acrosome matrix dispersal (1); membrane fusion involved in acrosome reaction (1); protein localization involved in acrosome reaction (1); acrosomal vesicle exocytosis (5)
Aspect: biological process
Evidence codes: IBA biological aspect of ancestor; IDA direct assay; IEA electronic annotation; IMP mutant phenotype; ISO sequence orthology; ISS sequence or structural similarity; TAS traceable author statement

Genes annotated directly (21):
- Garin1b (golgi associated RAB2 interactor 1B): involved in, IMP (occurs in flagellated sperm cell) PMID:34714330
- Trim36 (tripartite motif-containing 36): acts upstream of or within, IMP PMID:12917430 | involved in, IBA
- Clpsl2 (colipase-like 2): acts upstream of or within, IMP PMID:29323738
- Trpc2 (transient receptor potential cation channel, subfamily C, member 2): acts upstream of or within, IMP PMID:11331878
- Gm773 (predicted gene 773): acts upstream of or within, IMP PMID:34326397
- Gnpda1 (glucosamine-6-phosphate deaminase 1): acts upstream of or within, TAS PMID:10481053
- Syt8 (synaptotagmin VIII): involved in, IDA PMID:15774481
- Tnp2 (transition protein 2): acts upstream of or within, IMP PMID:11385107 | involved in, IBA
- Syt6 (synaptotagmin VI): involved in, IDA PMID:15774481
- Abhd2 (abhydrolase domain containing 2): involved in, IMP PMID:26989199
- Glra1 (glycine receptor, alpha 1 subunit): acts upstream of or within, IMP (occurs in sperm) PMID:11076688
- Acr (acrosin prepropeptide): involved in, TAS PMID:12398221; ISS; IBA; IEA; 1 more
- Lcn6 (lipocalin 6): acts upstream of or within, IMP (occurs in cauda epididymis) PMID:29045572
- Iftap (intraflagellar transport associated protein): acts upstream of or within, IMP PMID:30521625 | involved in, IBA
- Pcsk4 (proprotein convertase subtilisin/kexin type 4): acts upstream of or within, IMP PMID:16371590
- Stx2 (syntaxin 2): involved in, IDA PMID:15774481
- Glrb (glycine receptor, beta subunit): acts upstream of or within, IMP (occurs in sperm) PMID:11076688
- Adcy3 (adenylate cyclase 3): involved in, IMP PMID:15705663
- Prnd (prion like protein doppel): involved in, IMP PMID:15161660
- Plcd4 (phospholipase C, delta 4): acts upstream of or within, IMP PMID:11340203
- Spesp1 (sperm equatorial segment protein 1): acts upstream of or within, IMP PMID:20375058 | involved in, IEA; IBA

Further genes annotated to more specific terms (6):
Unc13b, Rab3a, Fer1l5, Glipr1l1, Rims1, Eqtn
